# male analia

Organism: Drosophila melanogaster
Source: FlyBase phenotype annotations (phenotypic class, or the anatomical structure affected)

The entire set of external structures in the distal half of the male abdomen, i.e. segment 10, that makes up the anal apparatus (cerci and anus) (Rice et al., 2019). It develops from the male genital disc (Rice et al., 2019).

Genes whose perturbation gives this phenotype (4):
- cad (caudal): cad<2> (somatic clone) PMID:10476966
- dpp (decapentaplegic): dpp<d-ho40> PMID:17247151; dpp<d2> PMID:6804094; dpp<d19> PMID:6804094
- dsx (doublesex): dsx<2>; dsx<13>; dsx<6>; 1 more
- Abd-B (Abdominal B): Abd-B<iab8-rv175> PMID:16453854; Abd-B<iab8-rv107> PMID:16453854; Abd-B<iab9-tuh-3> PMID:16453854; 11 more

Further genes annotated to more specific terms (15):
wg Pka-C1 vir smo sx thvd hh sge lin ix sim bi en Dll fkh

Identifier: FBbt:00004825
Parent terms: is a analia; is a ventral ectoderm derivative; part of male terminalia
Child terms with annotated genes: cercus (18)
